catecholaminergic polymorphic ventricular tachycardia 4
Rattus norvegicus, Alliance of Genome Resources disease annotations

A catecholaminergic polymorphic ventricular tachycardia that is characterized by autosomal dominant inheritance and has material basis in heterozygous mutation in the CALM1 gene on chromosome 14q32.

Identifier: DOID:0060678
Synonyms: CPVT4; CVPT4
Parent terms: is a catecholaminergic polymorphic ventricular tachycardia
Evidence codes: IEA electronic annotation

Associated genes (1):
- Calm1 (calmodulin 1): implicated via orthology, IEA based on CALM1 (Hsa)
